Organism: Canis lupus familiaris
Source: Gene Ontology annotations
Aspect: biological process
Evidence codes: IEA electronic annotation

Genes annotated directly (1):
- EDNRA (endothelin receptor type A): involved in, IEA

GO term: mesenchymal cell apoptotic process
Any apoptotic process in a mesenchymal cell. A mesenchymal cell is a loosely associated cell that is part of the connective tissue in an organism. Mesenchymal cells give rise to more mature connective tissue cell types.
Identifier: GO:0097152
Parent terms: is a apoptotic process
